# dobutamine

Organism: Homo sapiens
Source: DSigDB
Evidence: approved drug, ChEMBL activity

Targets (1):
- DRD1 (dopamine receptor D1): Potency 3264.3 nM
